# GGAGAAG

Organism: Arabidopsis thaliana
Source: miEAA, miRBase Seed family mature

microRNAs (4):
ath-miR835-3p ath-miR164b-5p ath-miR164a ath-miR164c-5p
